# ITGA6

Organism: Homo sapiens
Source: Enrichr library BioPlex 2017
Set type: proteins that physically interact with the named protein or belong to its complex
Resource: http://bioplex.hms.harvard.edu/

Genes (17):
- HLA-C (major histocompatibility complex, class I, C)
- TMPRSS11B (transmembrane serine protease 11B)
- CANT1 (calcium activated nucleotidase 1)
- HLA-DRB1 (major histocompatibility complex, class II, DR beta 1)
- TSPAN11 (tetraspanin 11)
- GML (glycosylphosphatidylinositol anchored molecule like)
- TMED6 (transmembrane p24 trafficking protein 6)
- PCDHB16 (protocadherin beta 16)
- PTCH1 (patched 1)
- PICK1 (protein interacting with PRKCA 1)
- PON2 (paraoxonase 2)
- LGALS8 (galectin 8)
- PCDH20 (protocadherin 20)
- PCDHGA5 (protocadherin gamma subfamily A, 5)
- HLA-E (major histocompatibility complex, class I, E)
- B4GALT4 (beta-1,4-galactosyltransferase 4)
- BTNL8 (butyrophilin like 8)
